Organism: Homo sapiens
Source: DSigDB
Evidence: kinase inhibitor profiling, Roche panel

Targets (7):
- KDR (kinase insert domain receptor): Ki 12.5893 nM
- RET (ret proto-oncogene): Ki 7.94328 nM
- ALK (ALK receptor tyrosine kinase): Ki 12.5893 nM
- LRRK2 (leucine rich repeat kinase 2): Ki 7.94328 nM
- LTK (leukocyte receptor tyrosine kinase): Ki 3.98107 nM
- JAK2 (Janus kinase 2): Ki 5.01187 nM
- DAPK3 (death associated protein kinase 3): Ki 7.94328 nM

Compound: Kinome_2847
